# increased thyroid tumor incidence

Organism: Mus musculus (genes given as human orthologs)
Source: Harmonizome dataset MPO Gene-Phenotype Associations
Set type: phenotype
Association: gene-phenotype associations from phenotyping studies of knockout mice
Measurement: association by various assays depending on phenotype

greater than the expected number of neoplams in the thyroid occurring in a specific population in a given time period (Mammalian Phenotype Ontology, MP_0010316)

Genes (9):
- PTEN (phosphatase and tensin homolog)
- RB1 (RB transcriptional corepressor 1)
- RET (ret proto-oncogene)
- NBN (nibrin)
- THRB (thyroid hormone receptor beta)
- SPTBN1 (spectrin beta, non-erythrocytic 1)
- PRKAR1A (protein kinase cAMP-dependent type I regulatory subunit alpha)
- PRLR (prolactin receptor)
- MEN1 (menin 1)

Link: http://www.informatics.jax.org/searches/Phat.cgi?id=MP:0010316
